# Charcot-Marie-Tooth disease dominant intermediate D

Organism: Rattus norvegicus
Source: Rat Genome Database disease ontology annotations
Evidence codes: ISO sequence orthology

A Charcot-Marie-Tooth disease intermediate type that has material basis in heterozygous mutation in the myelin protein-zero gene (MPZ) on chromosome 1q23.

Genes annotated directly (1):
- Mpz (myelin protein zero): ISO from CTD; ISO from OMIM; ISO from ClinVar PMID:10071056

Identifier: DOID:0110200
Synonyms: autosomal dominant intermediate Charcot-Marie-Tooth disease type D; Charcot-Marie-Tooth Neuropathy, Dominant Intermediate D; CMTDID; DI-CMTD
Parent terms: is a Charcot-Marie-Tooth disease intermediate type; is a autosomal dominant disease
